Organism: Danio rerio
Source: Gene Ontology annotations
Aspect: biological process
Evidence codes: IBA biological aspect of ancestor; IMP mutant phenotype; ISS sequence or structural similarity

Genes annotated directly (2):
- pdgfrb (platelet-derived growth factor receptor, beta polypeptide): acts upstream of or within, IMP PMID:34310924
- tdgf1 (teratocarcinoma-derived growth factor 1): involved in, IBA

Genes annotated directly: involved in, ISS (5):
apela apln aplnra aplnrb gpc3

GO term: coronary vasculature development
The process whose specific outcome is the progression of the blood vessels of the heart over time, from its formation to the mature structure.
Identifier: GO:0060976
Synonyms: cardiac blood vessel development; cardiac vasculature development; coronary blood vessel development; heart blood vessel development; heart vasculature development
Parent terms: is a blood vessel development; part of heart development
